Organism: Mus musculus
Source: Gene Ontology annotations
Aspect: biological process
Evidence codes: IEA electronic annotation

Genes annotated directly (3):
- Brs3 (bombesin-like receptor 3): involved in, IEA
- Grpr (gastrin releasing peptide receptor): involved in, IEA
- Nmbr (neuromedin B receptor): involved in, IEA

GO term: bombesin receptor signaling pathway
A G protein-coupled receptor signaling pathway initiated by a bombesin binding to its receptor, and ending with the regulation of a downstream cellular process, e.g. transcription.
Identifier: GO:0031989
Synonyms: bombesin receptor signalling pathway
Parent terms: is a G protein-coupled receptor signaling pathway
